microRNA: gga-miR-3538
Species: Gallus gallus
Database: miRDB v6.0
Method: targets predicted by MirTarget, scored from 50 to 100; a score above 80 is most likely real

Predicted targets, score 80 to 90 (3):
- MYLK4 (myosin light chain kinase family member 4)
- SLC18A2 (solute carrier family 18 member A2)
- STK24 (serine/threonine kinase 24)

Transcript models since retired from RefSeq, score 80 or more (5):
- XM_015281155
- XM_015281171
- XM_015274308
- XM_418978
- XM_015281161
